Transcription factor: NKX6-3 (NK6 homeobox 3)
Species: Homo sapiens
Database: ChEA3 tissue library, muscle
Content: genes co-expressed with the factor in samples of this tissue

Co-expressed genes (300):
CXorf49, CXorf49B, NXF2, XAGE1A, PRAME, RP11-124D9.1, CTAG1B, GAGE2A, GAGE1, CT45A6, AC103563.3, CEACAM21, CT45A2, XAGE1B, CTAG1A, HNRNPA1P2, DSCR4, RPL13P, HNRNPA1P65, CTAG2, UBE2MP1, RPL7AP58, MAGEA6, RP11-156F23.2, PTMAP3,
HNRNPA3P14, RP11-669B18.1, RP11-956J14.2, CT45A5, SNX18P14, HMGB1P13, XRCC6P4, VAX1, MAGEA11, NF1P8, RP11-402P6.12, RPS3AP9, ACTG1P15, HNRNPA3P4, LHFPL3, MED15P1, CT45A8, DSCR8, CIMIP2A, RP11-433A19.2, CFL1P2, RP11-494M8.1, NPM1P31, HNRNPA1P30, HORMAD1,
TLL2, RBBP4P5, CT45A1, HNRNPA1P18, EIF4A2P4, AC073610.5, ACTBP9, HNRNPA1P9, TUBA3E, HNRNPA1P39, EEF1A1P33, RP11-386G11.11, AC109815.2, MAP2K1P1, GAGE12J, RP11-141P6.1, HNRNPA1P51, RPL36A-HNRNPH2, HNRNPA1P64, HNRNPA1P22, RPS11P7, HNRNPA1P38, CYRIB, SETSIP, AC074121.4,
CTD-2033A16.2, RPSAP61, HNRNPA3P6, HNRNPA3P5, NF1P4, KMT5AP1, HNRNPKP4, PBX2P1, YBX1P6, RP11-325P15.2, PABPC1P10, PPP1R11P1, SKA2P1, RP11-745A24.2, RP11-9L18.2, AC004129.9, RP11-537H15.4, RP11-312J18.5, XRCC6P3, PTMAP2, RP5-1100H13.3, ANKRD26P1, CT45A9, PHB1P18, MAGEA10,
EIF4A1P5, TUFMP1, RP11-533F5.2, H2AC1, RPL23AP63, EDN3, EIF5AP2, MAGEA2B, RP3-347M6.2, RBBP4P4, MESTP4, RPS2P35, HSPA8P11, GTF2IP6, SLC25A5P3, FKBP4P1, AC073464.11, RP3-486D24.1, EIF2S2P2, AL022344.2, CYP51A1P1, ASS1P9, RP11-589F5.4, MED15P6, HNRNPA1P28,
DNAJA1P2, RP11-134K13.2, MAGEA5P, RP11-402J6.3, GLRXP1, HNRNPA3P3, RP11-655B23.1, RP11-193H5.2, CSAG4, RP11-941H19.2, SLC25A5P2, RP4-595K12.1, HNRNPA1P55, HNRNPA1P56, MESTP3, KLRC2, NCAPD2P1, RP11-159H22.1, NAP1L4P3, RP11-267D19.2, RPL10P5, RP11-760D2.10, AC007325.3, AC023491.1, RP11-312J18.3,
RP11-140L24.4, AC073310.4, RP11-561N12.2, AK6P2, GS1-21A4.2, YBX1P2, NOP56P3, OR8G3, RPL29P7, CTD-2013N17.1, HSPD1P7, NXPH1, PPIAP31, NF1P6, RPL5P3, RP11-405A12.1, NUCLEOLIN, CBX3P1, RPS3AP52, PSMB7P1, HNRNPA1P23, YWHAZP2, RBBP4P3, UBE2SP1, RP11-340I6.6,
RPL5P27, KLRC3, MSTN, PAICSP3, RP11-752G15.4, KRTAP3-2, RP11-247C2.1, EIF4A1P4, ST13P4, RPS4XP8, RPL14P3, HNRNPA1P52, EIF4A1P7, RPEL1, AC009961.2, NBPF4, AC073900.4, SETP16, PSMD7P1, MAGEA12, KCNG3, RP11-79L9.2, RPL37A, CCT5P2, MED15P7,
ZNF736P6Y, MAP2K1, TSEN15P1, HNRNPA1P13, PHB1P8, NPM1P35, CT45A3, GLTPP1, EIF2S3B, RP11-522B15.6, SETP4, RPS2P48, MTND5P30, NPM1P41, RPS2P55, RP11-444J21.2, RP11-195B21.3, ANP32BP1, NF1P7, RP11-419M24.5, RPL5P5, FAM171B, CYP4F32P, RPL17P26, CKS1BP6,
RP11-344N17.6, RP11-424C20.2, EEF1A1P13, RP11-142L4.3, EIF4A1P3, HNRNPCP9, HNRNPA1P4, MAGEA3, RP11-452G18.1, HNRNPA1P27, MTHFD2P7, RP11-701I24.1, DSCC1, RP11-81H14.3, TNFRSF8, RP11-1012A1.7, HNRNPA1P71, RAC1P4, STIP1P3, ATAD2, PTTG3P, CT45A10, PPEF1, GS1-257G1.1, TUBBP6,
HNRNPA1P17, DPH3P1, RPS10P28, MAP2, ST13P2, RP11-81A1.3, RNF212, RP11-640N20.9, CCND3, NGFR, LRTM2, HSPD1P2, IGHVIII-38-1, HNRNPA1P5, CTD-2192J16.24, CTSL3P, RP11-125H8.1, RP11-467L19.11, OR1X5P, HMGB1P45, RP11-320A16.1, RP11-164H5.1, PHB1P1, CBX3P9, AC002069.5,
MCIDAS, AC103563.2, YBX1, ZNF479, MTBP, SETP8, RPL12P13, PHB1P3, ACTBP11, MAGEA2, RPL12P38, ORC1, RAC1P2, HNRNPA1P32, RBMXP2, AC005822.1, RP11-641A6.5, DYNLL1P1, BZW1P1, HMGN1P36, CASP3P1, RP11-815N9.2, RPL17-C18orf32, CNN2P7, RP11-97C18.1
